# ZIC3 (Zic family zinc finger 3)

Organism: Homo sapiens
Source: ChEA3 tissue library, osteoblast
Content: genes co-expressed with the factor in samples of this tissue

Co-expressed genes (300):
CEP57L1P1, RP11-420K14.1, RP11-51L5.7, RPS7P9, PCNPP4, BTF3L4P3, RP11-726G23.2, GDF10, SLC7A2, CNN2P12, RP1-90J4.3, ST6GALNAC5, VHLL, SNRPGP1, SLCO2A1, RPL31P33, ZFAND6P1, HMGB1P30, FGL1, NKX6-1, CRYAA, RP4-738P11.4, TRAV30, KRT16P1, NKAIN3,
RP11-10G15.4, TUBA3GP, RPL7P18, RP11-59H1.1, ZIC2, MTND2P30, PFN1P9, C3orf36, RPS23P9, RPS20P32, RPS4XP12, AC019206.1, LPAR5, AC079809.2, SEPHS1P4, RP11-778J16.2, RP3-323B6.1, RP11-403P14.1, SEMA3D, RBP1, RP11-603B24.1, GGTLC5P, RPL7P27, RP11-77P16.1, SPINT2,
AL445183.1, SHISA2, ZIC5, CH507-42P11.1, ZFPM2, CHCHD2P3, RP11-439A17.5, AC104308.2, RP11-14C10.2, RP11-444J21.2, RP13-228J13.6, RP11-165N19.2, CHRM1, AC006987.5, RPS6P2, CRNN, AP000797.2, HMGN1P36, LRRC4C, DPRXP6, ALX4, RP11-793K1.1, GEMIN8P4, AMTN, AC005094.2,
ST6GAL1, RPL23AP95, SYT15, AC006116.14, AC004066.2, RP4-800M22.1, RP11-303G3.6, KRT18P23, RP1-62D2.4, BEGAIN, BNIP3P24, CTD-2525I3.8, GOLGA8O, VDAC3P1, ABC7-42404400C24.1, RP11-344N17.3, ANXA8L1, MAP3K7CL, RP11-342F21.1, ACTR3BP1, BNIP3P19, GEMIN8P3, MTND6P9, RP11-424E7.5, RPS17P8,
RPS4XP7, RP11-810O3.2, OR51B5, CLDN8, RP11-513D4.1, RPL15P21, SIPA1L2, AC111155.1, CARMIL3, NCAM2, MTND4P23, RP11-731D1.1, H1-7, MTND5P19, CNN2P6, RP11-169L17.5, ABCD1P4, RP11-74B21.1, RP5-859I17.3, RP11-696L21.2, AC092106.2, RP11-466F5.9, CICP10, RPS20P1, RP4-673D20.6,
RP13-926M18.1, RP11-474N8.9, SLC30A10, RPS12P18, MTATP6P11, RP11-731J8.1, NDUFB4P10, AQP7P3, NFYAP1, MEX3B, RP11-379K17.5, SRP68P1, DNM1P32, AC013470.8, SIGLEC12, AC011742.5, SPATA31F3, RPS4XP10, MRPS21P8, FSTL3, OR9H1, CH17-64J14.6, OFD1P6Y, AC002400.1, RP1-13D10.2,
EDAR, RP11-569G9.7, RP11-602M11.4, TRBV6-7, C11orf40, GPC1, TSPO2, AMZ2P2, CTD-3244O18.5, AC007618.3, LDHAL6EP, RP11-414C16.1, RP11-166B14.1, RP11-34H11.3, KB-1433G4.1, PKP1, GLI1, SPSB4, CD101, ZNF488, BNIP3P40, ASCL3, SSC4D, CICP9, RPS20P10,
AF224669.3, RPSAP26, PLCL1, C16orf90, APOA2, PPIAP3, SOX11, RP3-477M7.6, SOCS7, CTC-352P4.1, GAP43, RP11-551L14.7, FAM220CP, PKDCC, OR7E89P, RPL7AP38, RPL31P28, RPL7P7, RP11-404E12.1, GUSBP8, PKMP4, LRP4, TPT1P1, PHACTR4, RPL23AP15,
RP11-263I1.1, HMGB2P1, CNKSR1, BLMH, RP11-802O23.4, HMGB1P26, TACC2, UGT1A6, HNRNPA1P33, IGSF3, H2AZP1, CPA4, RAC1P3, RP11-116K4.1, RP11-61D1.3, RP3-466I7.1, AIG1P1, TET3, PPM1E, CTA-440B3.1, RP11-384C12.1, PSPC1P1, CTD-2184D3.1, SRP68P3, XAGE2,
TBC1D26, NACAD, SLC1A4, CTA-444M12.3, GPRC5D, PIK3C2B, HNRNPA1P22, PRKAR1AP1, TPT1P2, PALD1, ZBTB46, MKRN6P, UCP3, RP11-120B7.1, TGIF2, HAO2, RP11-1012A1.10, SLC25A3P2, LZTS1, CTD-2134P3.2, ZNF833P, CTB-102L5.4, GSTA8P, AP001342.1, RP11-510I6.2,
PCDHB3, EEF1GP4, DTX4, UBE2D3P1, AHCYP2, PTPN20CP, KRT80, PRAC2, HNRNPA1P7, AC073387.2, DCAF13P1, KRTAP26-1, RPL7AP28, RPL38P3, TGM7, CSRP2, KRT18P16, AC004938.5, AC007875.2, NANOGP8, AC024060.1, PSMA2P3, CCR3, FAM25G, RPL4P1,
RPL12P25, RPL7P35, PCDHB6, MISP, RP11-430L17.1, CDKN1B, TM4SF19-DYNLT2B, EEF1B2P8, AF038458.4, AC016831.6, FOXL2NB, AC017083.2, RABGAP1, AP1S3, LL0XNC01-240C2.1, PRSS46P, MSX2, NUDT11, AC005262.4, RP11-173E2.1, HK3, ZMAT4, PLS3, RBP3, AC024082.4
